Phenotype: Ascending tubular aorta aneurysm
Species: Homo sapiens
Database: Human Phenotype Ontology gene annotations
Description: An abnormal localized widening (dilatation) of the tubular part of the ascending aorta.
Identifier: HP:0004970
Synonyms: Aneurysm of the ascending tubular aorta; Ascending aortic aneurysm; Ascending aortic dilation; Bulging of wall of large artery located above heart; Dilatation of ascending aorta
Parent terms: is a Thoracic aortic aneurysm
Child terms with annotated genes: Dilatation of the sinus of Valsalva (2); Fusiform ascending tubular aorta aneurysm (1)

Genes with this phenotype in their diseases (28):
- ACTA2 (actin alpha 2, smooth muscle): Moyamoya disease 5 (OMIM:614042); aortic aneurysm, familial thoracic 6 (OMIM:611788, 18/92)
- ADAMTS19 (ADAM metallopeptidase with thrombospondin type 1 motif 19): cardiac valvular dysplasia 2 (OMIM:620067, 2/4)
- ATP6V1A (ATPase H+ transporting V1 subunit A): autosomal recessive cutis laxa type 2D (OMIM:617403, 1/3)
- B3GALT6 (beta-1,3-galactosyltransferase 6): B3GALT6-related spondylodysplastic Ehlers-Danlos syndrome (ORPHA:536467, occasional)
- BGN (biglycan): Meester-Loeys syndrome (OMIM:300989, 2/5)
- BRF1 (BRF1 general transcription factor IIIB subunit): Cerebellar-facial-dental syndrome (ORPHA:444072, occasional)
- COL3A1 (collagen type III alpha 1 chain): Vascular Ehlers-Danlos syndrome (ORPHA:286, occasional)
- EFEMP2 (EGF-like fibulin extracellular matrix protein 2): cutis laxa, autosomal recessive, type 1B (OMIM:614437, 1/1)
- FBLN5 (fibulin 5): cutis laxa, autosomal recessive, type 1A (OMIM:219100)
- FBN1 (fibrillin 1): Marfan syndrome (OMIM:154700); Neonatal Marfan syndrome (ORPHA:284979, very frequent)
- FMR1 (fragile X messenger ribonucleoprotein 1): Fragile X syndrome (ORPHA:908, occasional)
- GJA5 (gap junction protein alpha 5): chromosome 1q21.1 deletion syndrome (OMIM:612474, 1/21)
- GJA8 (gap junction protein alpha 8): chromosome 1q21.1 deletion syndrome (OMIM:612474, 1/21)
- HLA-B (major histocompatibility complex, class I, B): Takayasu arteritis (ORPHA:3287, frequent)
- IL12B (interleukin 12B): Takayasu arteritis (ORPHA:3287, frequent)
- IPO8 (importin 8): VISS syndrome (OMIM:619472, 6/6)
- LMNA (lamin A/C): Restrictive dermopathy (ORPHA:1662, occasional)
- LOX (lysyl oxidase): aortic aneurysm, familial thoracic 10 (OMIM:617168, 3/10)
- LYN (LYN proto-oncogene, Src family tyrosine kinase): autoinflammatory disease, systemic, with vasculitis (OMIM:620376, 1/1)
- MED12 (mediator complex subunit 12): intellectual developmental disorder, X-linked, syndromic, Lujan-Fryns type (OMIM:309520)
- MLX (MAX dimerization protein MLX): Takayasu arteritis (ORPHA:3287, frequent)
- MYH11 (myosin heavy chain 11): aortic aneurysm, familial thoracic 4 (OMIM:132900, 5/11)
- NODAL (nodal growth differentiation factor): heterotaxy, visceral, 5, autosomal (OMIM:270100, 1/14)
- PTBP1 (polypyrimidine tract binding protein 1): STAD syndrome (OMIM:621495, 1/1)
- TGFB2 (transforming growth factor beta 2): Loeys-Dietz syndrome 4 (OMIM:614816, 3/3)
- TGFBR2 (transforming growth factor beta receptor 2): Loeys-Dietz syndrome 2 (OMIM:610168, 17/40)
- THSD4 (thrombospondin type 1 domain containing 4): aortic aneurysm, familial thoracic 12 (OMIM:619825, 3/11)
- ZMPSTE24 (zinc metallopeptidase STE24): Restrictive dermopathy (ORPHA:1662, occasional)

Genes in whose patients this phenotype was looked for and not seen (3):
- ATXN7L3 (ataxin 7 like 3): Harel-Tora neurodevelopmental syndrome (OMIM:621377, 0/8)
- TGFBR1 (transforming growth factor beta receptor 1): multiple self-healing squamous epithelioma (OMIM:132800, 0/18)
- THBS2 (thrombospondin 2): Ehlers-Danlos syndrome, classic-like, 3 (OMIM:620865, 0/1)

Further genes annotated to more specific terms (2):
- FLNA (filamin A)
- SMAD3 (SMAD family member 3)
